Phenotype: aortic arch 5
Organism: Danio rerio
Source: ZFIN single-gene phenotypes, by affected structure or process
Aspect: zebrafish anatomy
Aortic arch that is part of pharyngeal arch 5. Aortic arch 5 artery is paired and has a common trunk with aortic arch 6 from the ventral aorta, and drains via a separate branch of the lateral dorsal aorta. Aortic arches 5 and 6 supply the trunk and tail with oxygenated blood.
Identifier: ZFA:0005009
Synonyms: AA5
Parent terms: is a anatomical entity; is a aortic arch; part of pharyngeal arch 5

Genes whose perturbation gives this phenotype (6):
- klf2a (KLF transcription factor 2a): (absent) la116Tg + MO1-klf2a ZDB-PUB-100408-26
- nkx2-5 (NK2 homeobox 5): (blood vessel lumenization decreased occurrence) nkx2.5<vu179/vu179>; fb7Tg; s896Tg ZDB-PUB-151228-1
- stat4 (signal transducer and activator of transcription 4): (lacks all parts of type aortic arch 5 blood vessel endothelium) stat4<zf2070/zf2070>; y7Tg ZDB-PUB-170304-2; (angioblast cell differentiation decreased occurrence) AB/TU + MO1-stat4 ZDB-PUB-170304-2; (vasculogenesis decreased occurrence) AB/TU + MO1-stat4 ZDB-PUB-170304-2; 10 more
- tcf21 (transcription factor 21): (decreased amount) tcf21<sk1/sk1>; fb7Tg; s896Tg ZDB-PUB-151228-1; (blood vessel lumenization decreased occurrence) tcf21<sk1/sk1>; fb7Tg; s896Tg ZDB-PUB-151228-1
- unc45a (unc-45 myosin chaperone A): (unlumenized) unc45a<tr12/tr12>; la116Tg; sd2Tg ZDB-PUB-080512-6
- vegfaa (vascular endothelial growth factor Aa): (absent) la116Tg + MO1-vegfaa ZDB-PUB-100408-26
